# RNA transport (GO:0050658)

Organism: Caenorhabditis elegans
Source: WormEnrichr library Coexpression Predicted GO Biological Process 2018
Set type: genes predicted for the term from their co-expression with genes already linked to it

Genes (134):
- act-2 (Actin-2)
- ama-1 (DNA-directed RNA polymerase II subunit RPB1)
- ani-1 (Anillin-like protein 1)
- apc-17 (Anaphase-promoting complex subunit 1)
- apr-1 (Adenomatous polyposis coli protein;Adenomatous polyposis coli protein-related protein 1)
- arid-1 (AT-rich interactive domain-containing protein arid-1)
- aspm-1 (Calponin-homology (CH) domain-containing protein)
- athp-2 (Bromodomain adjacent to zinc finger domain protein 1A)
- bub-3 (Mitotic checkpoint protein bub-3)
- capg-1 (Condensin complex subunit capg-1)
- capg-2 (CAP-G condensin subunit)
- ccr-4 (poly(A)-specific ribonuclease)
- cdk-1 (Cyclin-dependent kinase 1)
- cdk-2 (Cyclin-dependent kinase 2;cyclin-dependent kinase)
- ced-9 (Apoptosis regulator ced-9)
- cku-70 (Ku domain-containing protein)
- crml-1 (CARMIL pleckstrin homology domain-containing protein)
- ctf-4 (WDHD1/CFT4 second beta-propeller domain-containing protein)
- cyb-1 (G2/mitotic-specific cyclin-B1)
- cyk-4 (Rac GTPase-activating protein 1)
- ddx-17 (RNA helicase)
- dna-2 (DNA replication ATP-dependent helicase/nuclease DNA2)
- dpl-1 (Transcription factor dpl-1)
- dpy-28 (Condensin complex subunit 1)
- drp-1 (Dynamin-1-like protein drp-1)
- drsh-1 (Ribonuclease 3)
- dscc-1 (Sister chromatid cohesion protein DCC1)
- dsh-2 (DiSHevelled related)
- efl-1 (E2F/DP family winged-helix DNA-binding domain-containing protein)
- emb-5 (Suppressor of Ty 6 homolog)
- ergo-1 (Piwi domain-containing protein;Piwi-like protein ergo-1)
- fzy-1 (WD repeat-containing protein fzy-1)
- gld-3 (Defective in germ line development protein 3)
- glp-1 (glp-1/Notch intracellular domain)
- gon-4 (GON-4-like protein)
- hat-1 (Histone acetyltransferase type B catalytic subunit)
- hcf-1 (Host cell factor homolog hcf-1)
- hcp-1 (HoloCentric chromosome binding Protein)
- hcp-4 (HoloCentric chromosome binding Protein)
- hcp-6 (Condensin-2 complex subunit hcp-6)
- hda-1 (Histone deacetylase 1)
- hel-1 (Spliceosome RNA helicase DDX39B homolog)
- him-1 (Structural maintenance of chromosomes protein 1)
- him-17 (High Incidence of Males (increased X chromosome loss))
- hira-1 (Protein HIRA;Protein HIRA-like C-terminal domain-containing protein)
- hsr-9 (Protein hsr-9)
- icp-1 (Inner centromere protein ARK-binding domain-containing protein)
- ifet-1 (Translational repressor ifet-1)
- imb-2 (Importin N-terminal domain-containing protein)
- imb-3 (Importin N-terminal domain-containing protein)
- isw-1 (Chromatin-remodeling complex ATPase chain isw-1)
- kin-4 (non-specific serine/threonine protein kinase)
- kle-2 (Condensin-2 complex subunit kle-2)
- klp-19 (Kinesin-like protein klp-19)
- knl-1 (Outer kinetochore KNL1 complex subunit knl-1)
- lag-1 (Suppressor of hairless protein homolog)
- lem-3 (Ankyrin repeat and LEM domain-containing protein 1 homolog)
- lex-1 (Tat-binding homolog 7)
- lin-35 (Retinoblastoma-like protein homolog lin-35)
- lin-53 (putative histone-binding protein lin-53)
- lin-54 (CRC domain-containing protein;Protein lin-54)
- lin-65 (ML domain-containing protein;RING-type domain-containing protein;uncharacterized protein)
- mat-1 (Cell division cycle protein 27 homolog)
- math-33 (Ubiquitin carboxyl-terminal hydrolase 7)
- mcd-1 (Modifier of cell death)
- mcm-10 (Protein MCM10 homolog)
- mcm-4 (DNA replication licensing factor mcm-4)
- mcm-7 (DNA replication licensing factor MCM7)
- meg-3 (uncharacterized protein)
- mel-28 (Protein mel-28)
- mes-4 (Histone-lysine N-methyltransferase mes-4)
- mlh-1 (DNA mismatch repair protein S5 domain-containing protein)
- mre-11 (Double-strand break repair protein mre-11)
- mus-101 (BRCT domain-containing protein)
- nasp-2 (Tetratricopeptide SHNi-TPR domain-containing protein)
- npp-10 (Nuclear pore complex protein Nup98)
- npp-11 (Nsp1_C domain-containing protein)
- npp-19 (Nucleoporin NUP35)
- npp-21 (TPR_MLP1_2 domain-containing protein)
- npp-3 (Nuclear Pore complex Protein)
- npp-5 (Nuclear pore complex protein 5)
- npp-6 (NUP160 middle TPR domain-containing protein)
- npp-8 (Nucleoporin Nup133/Nup155-like C-terminal domain-containing protein;Nucleoporin Nup133/Nup155-like N-terminal domain-containing protein;Nucleoporin_N domain-containing protein)
- orc-1 (Origin recognition complex subunit 1)
- patr-1 (Protein PAT1 homolog 1)
- pcn-1 (Proliferating cell nuclear antigen)
- phf-10 (PHD finger protein 10;PHD-type domain-containing protein)
- pig-1 (Maternal embryonic leucine zipper kinase)
- plk-1 (Serine/threonine-protein kinase plk-1)
- pola-1 (DNA polymerase)
- pold-1 (DNA polymerase delta catalytic subunit)
- pole-1 (DNA polymerase epsilon catalytic subunit)
- prp-19 (Pre-mRNA-processing factor 19)
- prp-8 (Pre-mRNA-splicing factor 8 homolog)
- rae-1 (mRNA export factor rae-1)
- rcor-1 (REST corepressor rcor-1)
- rga-3 (Rho-GAP domain-containing protein)
- rha-1 (ATP-dependent RNA helicase A;RNA helicase)
- rict-1 (RICTOR_N domain-containing protein;Rapamycin-insensitive companion of mTOR domain-containing protein)
- rnr-1 (Ribonucleoside-diphosphate reductase large subunit)
- rod-1 (Kinetochore-associated protein rod-1)
- rpa-1 (putative replication factor A 73 kDa subunit)
- scc-1 (Sister chromatid cohesion protein 1)
- scc-2 (Nipped-B-like protein scc-2)
- scc-3 (Cohesin subunit scc-3)
- sep-1 (Separin homolog sep-1)
- sftb-1 (Splicing factor 3B subunit 1 domain-containing protein)
- sin-3 (Paired amphipathic helix protein sin-3)
- skp-1 (mammalian SKIP (Ski interacting protein) homolog)
- smc-4 (Structural maintenance of chromosomes protein 4)
- smgl-2 (ATP-dependent RNA helicase DHX34)
- spt-16 (FACT complex subunit spt-16)
- spt-5 (Transcription elongation factor SPT5)
- sup-17 (Disintegrin and metalloproteinase domain-containing protein 10 homolog)
- sur-2 (Mediator of RNA polymerase II transcription subunit 23)
- swsn-2.2 (SWI/SNF chromatin-remodeling accessory subunit 2)
- T16G12.6 (Exportin-T)
- T19H12.2 (Acidic leucine-rich nuclear phosphoprotein 32-related protein 2)
- tba-1 (Tubulin alpha chain)
- tba-2 (Tubulin alpha-2 chain)
- tim-1 (Protein timeless homolog)
- tlk-1 (Protein kinase domain-containing protein;Serine/threonine-protein kinase tousled-like 1)
- top-2 (DNA topoisomerase 2 top-2)
- tpxl-1 (TPX2 domain-containing protein)
- uba-2 (SUMO-activating enzyme subunit uba-2)
- ubq-1 (Ubiquitin-related)
- ubr-5 (E3 ubiquitin-protein ligase UBR5)
- ulp-2 (Ubiquitin-like protease 2;Ubiquitin-like protease family profile domain-containing protein)
- wapl-1 (WAPL domain-containing protein;Wings apart-like protein homolog 1)
- wee-1.3 (Membrane-associated tyrosine- and threonine-specific cdc2-inhibitory kinase wee-1.3)
- xpo-1 (Exportin-1 C-terminal domain-containing protein;Importin N-terminal domain-containing protein)
- zen-4 (Kinesin-like protein)
- zyg-12 (Zygote defective protein 12)
- zyg-9 (Zygote defective protein 9)
